Organism: Homo sapiens
Source: Gene Ontology annotations
Aspect: biological process
Evidence codes: IDA direct assay

Genes annotated directly (1):
- ATP2B4 (ATPase plasma membrane Ca2+ transporting 4): involved in, IDA PMID:17242280

GO term: negative regulation of the force of heart contraction
Any process that decreases the force of heart muscle contraction.
Identifier: GO:0098736
Parent terms: is a regulation of the force of heart contraction
